Organism: Homo sapiens
Source: Enrichr library Azimuth 2023
Set type: marker genes of a cell type
Resource: https://azimuth.hubmapconsortium.org/

Genes (9):
- CTNNA3 (catenin alpha 3)
- FGF12 (fibroblast growth factor 12)
- MLIP (muscular LMNA interacting protein)
- MYH7 (myosin heavy chain 7)
- MYOM1 (myomesin 1)
- RBM20 (RNA binding motif protein 20)
- RYR2 (ryanodine receptor 2)
- SLC8A1 (solute carrier family 8 member A1)
- TTN (titin)

Gene list: Heart-L2-Ventricular Cardiomyocyte
